Organism: Homo sapiens
Source: Enrichr library PFOCR Pathways 2023
Set type: genes read from a pathway figure of a published paper
Resource: https://pfocr.wikipathways.org/

Genes (9):
MS4A6A NOS2 MS4A6D MYD88 TREM2 TYROBP STAT3 DOK3 TLR4

Set: PMC4511863 F6
Study: PMC4511863
